graft-versus-host disease
Homo sapiens, Alliance of Genome Resources disease annotations

An immune system disease that is characterized by recognition by mature donor T cells, that contaminate the allogeneic bone marrow, of the recipient's tissue as foreign, causing a severe inflammatory disease characterized by rashes, diarrhea, and liver disease, and that has material basis in an associated with variation in the interleukin-10 gene (IL10) on chromosome 1q32.

Identifier: DOID:0081267
Synonyms: Graft-Versus-Host Diseases; Graft vs Host Disease; Graft-vs-Host Diseases; GVHD; GVHDS; Homologous Wasting Disease
Parent terms: is a immune system disease
Evidence codes: IAGP association of genotype and phenotype; IDA direct assay; IEA electronic annotation; IEP expression pattern; IMP mutant phenotype

Associated genes (39):
- ABO (ABO, alpha 1-3-N-acetylgalactosaminyltransferase and alpha 1-3-galactosyltransferase): implicated, IDA PMID:3289150
- ADIPOQ (adiponectin, C1Q and collagen domain containing): marker, IEP PMID:21258011
- APOA4 (apolipoprotein A4): marker, IEP PMID:19379511
- CTLA4 (cytotoxic T-lymphocyte associated protein 4): implicated, IDA PMID:7515723
- CX3CR1 (C-X3-C motif chemokine receptor 1): marker, IEP PMID:17264819
- F3 (coagulation factor III, tissue factor): marker, IEP PMID:20037809
- FAS (Fas cell surface death receptor): marker, IEP PMID:9404931
- FASLG (Fas ligand): marker via orthology, IEA based on Faslg (Rno) | marker, IEP PMID:9404931
- FCGR3A (Fc gamma receptor IIIa): implicated, IAGP PMID:20400988
- FOXP3 (forkhead box P3): marker via orthology, IEA based on Foxp3 (Rno)
- GSTM1 (glutathione S-transferase mu 1): implicated, IAGP PMID:20672371
- HGF (hepatocyte growth factor): implicated, IDA PMID:11390418
- HLA-B (major histocompatibility complex, class I, B): implicated via orthology, IEA based on RT1-A1 (Rno)
- HLA-C (major histocompatibility complex, class I, C): implicated via orthology, IEA based on RT1-A1 (Rno)
- HLA-DPB1 (major histocompatibility complex, class II, DP beta 1): implicated, IAGP PMID:12774051
- HLA-F (major histocompatibility complex, class I, F): implicated via orthology, IEA based on RT1-A1 (Rno)
- HLA-G (major histocompatibility complex, class I, G): implicated via orthology, IEA based on RT1-A1 (Rno)
- HLA-H (major histocompatibility complex, class I, H (pseudogene)): implicated via orthology, IEA based on RT1-A1 (Rno)
- HSPA1A (heat shock protein family A (Hsp70) member 1A): marker via orthology, IEA based on Hspa1b (Rno)
- HSPA1B (heat shock protein family A (Hsp70) member 1B): marker via orthology, IEA based on Hspa1a (Rno)
- HSPA8 (heat shock protein family A (Hsp70) member 8): marker via orthology, IEA based on Hspa8 (Rno)
- IFNG (interferon gamma): implicated, IAGP PMID:16409297; IAGP PMID:19747638
- IL10 (interleukin 10): implicated, IAGP PMID:19409109; IAGP; IAGP PMID:9808588; 2 more | marker, IEP PMID:16928315; IEP PMID:25034146
- IL10RB (interleukin 10 receptor subunit beta): implicated, IAGP PMID:19409109
- IL1A (interleukin 1 alpha): implicated, IAGP PMID:23645090
- IL1RN (interleukin 1 receptor antagonist): implicated, IDA PMID:8049450
- IL2 (interleukin 2): implicated, IMP PMID:21734238; IDA PMID:8704686
- JAK3 (Janus kinase 3): implicated via orthology, IEA based on Jak3 (Rno)
- LST1 (leukocyte specific transcript 1): implicated, IAGP PMID:9808588
- MKI67 (marker of proliferation Ki-67): implicated, IDA PMID:21440078
- MTHFR (methylenetetrahydrofolate reductase): implicated, IAGP PMID:19005482
- NOD2 (nucleotide binding oligomerization domain containing 2): implicated, IAGP PMID:15090455
- NR3C1 (nuclear receptor subfamily 3 group C member 1): implicated, IAGP PMID:25843653
- PDGFB (platelet derived growth factor subunit B): marker, IEP PMID:21211989
- PTPN22 (protein tyrosine phosphatase non-receptor type 22): implicated, IAGP PMID:23025987
- SELL (selectin L): marker, IEP PMID:21635226
- TFPI (tissue factor pathway inhibitor): marker, IEP PMID:20037809
- TP53 (tumor protein p53): marker, IEP PMID:16393253
- VEGFA (vascular endothelial growth factor A): marker, IEP PMID:25759146

Shown not to apply (1):
- IL10 : not implicated, IAGP PMID:20195716
